Pituitary Male 50-59
Homo sapiens, Enrichr library GTEx Tissues V8 2023

Set type: genes expressed above or below average in a tissue or tissue sample
Resource: https://gtexportal.org/home/

Up-regulated or higher (100):
RPH3AL GAL SIX6 MDK LHB C2orf15 KCNH6 C17orf107 LHX3 NEUROD4 POMC BPIFB3 GH1 AVPR1B CRHR1 IRS4 CGA RIIAD1 PCSK1N ASIC4 CNGA3 KSR2 UGT2A1 ADGRD2 ARFGAP1
REC8 GALR1 COL11A2 RAX2 NNAT FBXO16 ZNF667 CHGB CFAP47 GAGE10 GJB7 PLD3 CHST8 BAIAP3 CLDN9 ALX3 TRPC3 ZNF10 HTATSF1 ZFR2 SCG5 PRLHR IGSF1 GHRHR VWDE
CRHR2 TCP11X1 ZSCAN1 TRHR UGT2A2 GNAS GNB3 ARHGAP36 FFAR4 HFM1 NAALAD2 MYO15A PRL FOXO6 POU1F1 TGFBR3L CDKN2A COL9A2 TAC4 OR10G3 FAM163A TMEM61 DMRTA2 RNF224 OTOS
LMX1A BPIFB4 C21orf58 RIMBP2 RTBDN GHSR VWA7 DGKK TBX19 GCK NLRP1 TCP11X2 OR13C2 TSHB C14orf39 CFC1 GJD2 PROP1 COL22A1 ZP1 TMEM244 INSM1 PCDHB1 ASCL1 PHF21B
